Organism: Arabidopsis thaliana
Source: Gene Ontology annotations
Aspect: molecular function
Evidence codes: IBA biological aspect of ancestor; IDA direct assay; IEA electronic annotation

Genes annotated directly (9):
- DYW1 (Pentatricopeptide repeat (PPR) superfamily protein): enables, IDA PMID:37400527
- PR4 (pathogenesis-related 4): enables, IDA PMID:22868784; IEA; IBA
- AT1G19660 (Wound-responsive family protein): enables, IDA PMID:32384799; IEA
- RNEE/G (RNAse E/G-like protein): enables, IEA; IBA
- PAE2 (20S proteasome alpha subunit E2): enables, IDA PMID:21199564; IEA
- FIB2 (fibrillarin 2): enables, IDA PMID:29163603
- BBD1: enables, IDA PMID:32384799; IEA
- RNS1 (ribonuclease 1): enables, IDA PMID:8000425
- PAE1 (20S proteasome alpha subunit E1): enables, IDA PMID:21199564; IEA

Genes annotated directly: enables, IEA (29):
AT1G01355 AT1G77680 AT2G15560 AT3G11870 AT3G13280 AT3G46210 AT3G60940 AT3G61028 AT3G61090 AT3G61100 AT3G62050 AT3G62200 AT3G62460 AT3G62850 AT4G12240 AT4G20480 AT4G30760 AT5G09840 AT5G35640 AT5G61180 AT5G61190 AT5G64450 AT5G64590 AT5G64710 EDA32
EMB2730 EMB2763 IRE1-1 IRE1A

Further genes annotated to more specific terms (171):
AT2G25100, AT1G80780, AT5G60430, AT3G25430, AT5G35910, AT4G17620, AT1G24090, CPSF73-I, AT1G27820, AGO2, AT3G45490, AT1G56310, AT5G12220, AT4G19670, AT3G45560, AtCaN2, AT2G02650, RTL2, AT5G42965, POP1, CPSF30, RNS3, AT2G19610, RRP45a, AT2G04420,
AT2G46460, DCL3, AGO5, AT5G33330, AT4G03040, AT1G31500, AT1G04625, AT5G52115, AT3G58560, PRORP2, AT5G46580, HYL1, AT3G43750, AT2G26970, AT4G09490, AT4G29090, AT2G25870, AT2G16520, AT2G06845, AT1G52990, XRN3, AT5G38920, AT4G09775, ENDO3, AT2G36110,
AT5G22100, AT5G41190, ENDO2, AT4G03292, AT3G32130, AT4G37510, AT1G65750, AT2G21420, AT1G77815, AT1G06450, DBR1, AT2G33160, AT5G11350, AT5G51080, AT2G13840, AT3G58580, AT2G30350, AT3G09510, AT5G19270, AT3G25270, AT1G55140, AT2G26130, AT5G10960, AT2G32070, ENDO4,
AT3G15140, AT1G14210, CAF1b, AT1G15920, RTL1, AT3G12410, AT3G12430, AT3G18500, AGO3, AHG2, SEN2, AGO10, CPZ, AT3G23320, Tudor2, AT5G06450, AT3G62320, AT3G12440, AT2G32415, AT4G13885, AGO4, CAF1a, AT3G13740, AT2G25370, AT5G07640,
AT5G65005, AT3G45500, DCL4, AT1G27870, SEN1, AT3G11770, AT5G43755, AGO9, AT2G02410, DCL1, AT1G66045, AT1G61470, RIF10, BFN1, AGO6, AT2G25360, RTL3, SDN1, TRZ4, AT1G14220, AT2G34320, AT3G44240, AT2G13980, TRZ1, NFD2,
AT1G27220, AT3G01410, AT5G48350, TRZ3, AT5G21030, AT5G37560, AT5G44470, AT5G38747, AGO1, AT5G61090, CAN, PRORP1, AT1G54440, AT3G12470, AT1G27890, ENDO5, AT2G26135, AT1G47497, AT1G10000, WRNEXO, AT5G14580, PRORP3, emb2746, AT5G60250, CER7,
AT3G45580, RNS2, CPSF73-II, AT3G45577, AT3G12460, AT3G45460, XRN4, AGO7, AT3G45570, AT3G45480, AT5G42905, AT5G51170, XRN2, AT3G43837, AT4G30900, AT5G26617, DCL2, AT2G11205, AT1G50160, Tudor1, AT1G73875

GO term: RNA nuclease activity
Catalysis of the cleavage of phosphodiester bonds in chains of RNA.
Identifier: GO:0004540
Synonyms: ribonuclease activity
Parent terms: is a nuclease activity; is a catalytic activity, acting on RNA
Child terms with annotated genes: RNA endonuclease activity (128); RNA exonuclease activity (54); tRNA-specific ribonuclease activity (12); double-stranded RNA-specific ribonuclease activity (12)
